microRNA set: Eif4g1
Species: Mus musculus
Database: miEAA, NPInter mature

microRNAs (15):
- mmu-miR-146a-5p
- mmu-miR-146b-5p
- mmu-miR-185-5p
- mmu-miR-1a-3p
- mmu-miR-206-3p
- mmu-miR-335-5p
- mmu-miR-376b-3p
- mmu-miR-500-3p
- mmu-miR-6349
- mmu-miR-6370
- mmu-miR-6382
- mmu-miR-665-3p
- mmu-miR-668-3p
- mmu-miR-6901-5p
- mmu-miR-7220-3p
